Gene list: b-lymphoma cell line
Species: Homo sapiens
Database: Harmonizome dataset TISSUES Text-mining Tissue Protein Expression Evidence Scores
Set type: tissue
Association: protein-tissue associations from automated text-mining of biomedical literature
Measurement: association by text-mining

Genes (569):
BCR, CD40, CENPH, LYN, VIL1, REL, BCL2L1, CHMP2A, SYK, CENPC, AICDA, CD22, NFKBIA, BTK, CD79B, CENPU, BLNK, EFHD2, NFKBIB, FAM120C, CD40LG, CASP8, DDX6, PIGO, CCDC112,
BCL2, LSP1, CD19, FADD, MYC, LYAR, CDKN1B, CXCL9, CASP3, BCL6, PAX5, CADM1, SRC, PLCG2, CD72, ARGLU1, CENPT, DIS3L, RELB, CCND2, PARP1, FCRLA, PCIF1, TNFSF10, DFFA,
FEM1A, POU2AF1, WARS1, LRP12, MS4A4A, RFTN1, AKT1, PDLIM7, EGR1, AP5M1, TP53, MXD4, THYN1, XRCC2, SSU72, MFHAS1, CD74, ASCC3, VPREB3, BAX, RAD51, XRCC6, PPP2R3C, CDK6, FANCD2,
DEFB105B, TSSK3, BCL2L11, JUN, MAPK8, ANXA5, SLC41A2, MS4A6A, BLK, IL6, ICAM1, CASP7, TMEM176A, MALT1, REV3L, TRAF3, RAD18, MNDA, DNAJB11, IRF4, IGH, FCGR2B, CD58, WDR48, SMPD2,
RECQL4, FCRLB, DIS3, CD59, MS4A8, KHDRBS1, CDK2, PTPN11, PPP1CA, LAMC3, WIPF1, FASLG, TMEM176B, DNASE1L3, VAV1, XRCC3, ARHGEF28, NSMCE2, EP300, SECTM1, ITGAL, CETN3, TNFSF13B, TNFSF12, RFXAP,
APAF1, SLC41A1, TGFB1, FUT7, FANCM, AKAP17A, IKZF3, CASP9, MYBL1, RASSF6, DDX47, KCNK10, SAMSN1, DIABLO, TRAF5, SENP3, CD79A, PTPN12, STAP2, IL4, CCND1, BRIP1, HDAC9, UNG, TNFSF14,
SMC6, RAG2, ANXA2, SCGB1D1, KIF22, UBE2T, SMC5, SRP72, IFNA1, MUS81, PAX2, PNMA1, BCL11A, RBPJ, CD81, EZH2, CD5, CORO1C, TRAP1, LONP1, MAP2K4, CD5L, XIAP, FANCI, CARD11,
MAGT1, CD8B, PTPRD, MTOR, POLL, RPL34, HMBS, ANG, STAT6, UIMC1, FZR1, MIR148B, ITPR3, ZW10, SLAMF1, H3-7, RECQL5, CD55, CHKA, H3-3B, H3-3A, MDM2, PTPN3, IL2, APBB1IP,
ATRX, ST3GAL4, IRF7, FCER2, GPC5, XBP1, SIK2, BIRC5, IKBKB, FOS, RECQL, CDK4, SIGLEC10, POU2F2, LCK, HCLS1, DHFR, ZCCHC7, ITPR1, SMAD2, CR2, DDX24, PREB, SKP2, BCL10,
PRDM1, SMAD6, CD38, TDP1, NAGK, CD320, BIRC2, TOPBP1, TRAF1, RELA, INPP5D, PMAIP1, PTGER4, NUF2, IGLV7-43, HDAC2, USP1, DAP, EGR2, RAG1, TCF3, ANOS1, MSC, TLE3, TNF,
SPI1, EIF4EBP2, UBE2N, PTPN6, SEL1L, JAK3, BUB1B, FEN1, IL4R, DOCK2, SKAP1, CCR8, EXOSC9, CRTC2, PCDH10, ID1, DICER1, KCP, IGHV3-30, DOCK5, CDC7, ABCB1, CTSB, SRSF3, CD3D,
FYN, LIG4, H2AX, LRPAP1, DCAF6, VCAM1, MAP4K1, BMPER, PRKDC, CDKN1A, TLE4, GSTA3, LCP2, GSTA4, CD93, GSTA2, NOTCH1, SMAD7, MCPH1, ID3, JAK1, GSTA1, INCENP, SDC1, CD80,
CREB1, CARS1, DUSP4, PRKD1, PLCG1, CETN2, POU2F1, PRMT2, ETS1, MXI1, TNFSF9, MKNK1, CD46, BACH2, ZFP36L1, SELPLG, CORO1A, CCNG2, CBL, REV1, CTCF, SH2D1A, FLT1, FKBP1A, RB1,
CD70, TNFRSF19, ITPR2, LILRA6, EMP2, MAX, MAPK3, FAS, DCK, THY1, SHMT1, RNASEL, EPHB2, CIITA, PRRC2A, MDK, PPIG, CYP2B6, PTEN, AIFM1, P2RX3, RPS6KB1, YY1, PIK3CA, YES1,
CTNNB1, PLD2, PLAU, TNFRSF13C, CXCL16, CYGB, MTDH, BCL2A1, MMP26, TCHH, ARHGEF1, RPS6, KMT2A, XCR1, H2AC20, H2AC19, H2AC18, HSPA4, WNT2, KRT19, ITGA3, SP6, HNF1A, HLA-DRB1, DFFB,
REXO1L1P, PEBP1, CENPE, PRMT5, PARP2, SNRPA, DEK, PIK3R1, FANCC, CDKN2A, PRIM1, YWHAB, HES1, FZD6, RNF31, IL18, TIA1, PIK3C3, KNL1, WT1, HAX1, NUP153, LPP, TIMP4, CCL21,
ERCC4, LGALS1, CAMK4, CCND3, XRCC4, MTO1, RAD21, IRF5, HLA-E, DUT, TOP1, CDK1, ATM, PLK2, TAF8, BRCA1, LGALS3, LTA4H, HDAC11, CXCR6, BRD4, HLA-B, WRN, CFTR, LMO2,
PABPC1, RBSN, CST7, PIN1, DGCR8, CCL13, GTF2I, ITGB1, SRM, UBE2H, DAXX, IFNA21, SLC7A11, BAD, ACTB, NME4, NME3, SRPRA, RAD50, TRPM7, IL13, TSG101, DROSHA, ITGA5, CD276,
ACTG1, IFNA17, PALLD, CYP1A1, VPREB1, PTPA, EXT1, HSP90AB1, HMGB3, MRE11, VEGFA, E2F4, VAV3, EIF4G1, EVPL, RASD1, FUT4, HSH2D, SDCBP, PCNA, CCNG1, HYOU1, WAS, SRPX2, ATN1,
PML, ZHX2, ATP6V0A1, TRAF2, HMGA1, CD86, TOP3A, B2M, INSR, GRP, KAT2B, VAV2, VEGFB, CALM3, CALM2, CNOT7, RASGRP1, CALM1, HSPA9, DNAJB1, CASP6, EEF1A1P6, PRMT1, TRAF6, CDK7,
IL10, EXOSC8, CARD17P, TYMS, TAT, HDAC3, NUCLEOLIN, KCNK2, CRK, BOC, RIPK1, CD27, CCR5, CXCL10, TNFRSF10B, BTG2, NUMBL, F8, PFN4, ID2, MMUT, JUNB, ALB, CD68, PPP6C,
MAP2K1, PPP5C, EEF1A1, LAT, PPP3CC, PLK1, CYCS, CFLAR, PTS, TNFRSF1A, PPP2CB, BIRC3, PPEF1, MGMT, PFN2, CDKN1C, TF, PPP1CB, FOXM1, PFN1, CYBA, SMUG1, HSP90AA1, PPP3CB, SERPINA4,
CCR1, SMPD1, TOB1, EIF4EBP1, OSM, GRB2, ZEB1, SKAP2, CD2, ATR, MAP3K5, PPP1CC, ICAM2, NME2, COX5A, CD3G, PPP3CA, HCK, SEBOX
